Disease: Preeclampsia/Eclampsia 5
Species: Homo sapiens
Database: Rat Genome Database disease ontology annotations
Identifier: DOID:9008441
Synonyms: PEE5
Parent terms: is a pre-eclampsia
Evidence codes: IAGP association of genotype and phenotype

Genes annotated directly (1):
- CORIN (corin, serine peptidase): IAGP from ClinVar; IAGP from OMIM; IAGP from ClinVar PMID:25741868
